# EPHA4

Organism: Homo sapiens
Source: Harmonizome dataset KEA Substrates of Kinases
Set type: kinase
Association: substrate-kinase associations from low-throughput or high-throughput phosphoproteomics data
Measurement: association by data aggregation

EPH receptor A4. This gene belongs to the ephrin receptor subfamily of the protein-tyrosine kinase family. EPH and EPH-related receptors have been implicated in mediating developmental events, particularly in the nervous system. Receptors in the EPH subfamily typically have a single kinase domain and an extracellular region containing a Cys-rich domain and 2 fibronectin type III repeats. The ephrin receptors are divided into 2 groups based on the similarity of their extracellular domain sequences and their affinities for binding ephrin-A and ephrin-B ligands. Multiple transcript variants encoding different isoforms have been found for this gene. [provided by RefSeq, Jan 2015] (NCBI Entrez Gene Database, 2043)

Genes (4):
FGFR2, FGFR1, NGEF, EPHA4

Link: http://www.ncbi.nlm.nih.gov/gene/2043
